Organism: Homo sapiens
Source: CellMarker 2.0
Tissue: Bile duct
Condition: Cholangiocarcinoma

Marker genes (9):
- CD163 (CD163 molecule): experiment (PMID 35346322)
- CD209 (CD209 molecule): reported as DC-SIGN; experiment (PMID 35346322)
- CD68 (CD68 molecule): experiment (PMID 35346322)
- CEACAM3 (CEA cell adhesion molecule 3): reported as CD66D; experiment (PMID 35346322)
- CSF1R (colony stimulating factor 1 receptor): experiment (PMID 35346322)
- LAMP3 (lysosome associated membrane protein 3): reported as DC-LAMP; experiment (PMID 35346322)
- MHCII: experiment (PMID 35346322)
- PTPRC (protein tyrosine phosphatase receptor type C): reported as CD45; experiment (PMID 35346322)
- Tryptase: experiment (PMID 35346322)

Cell type: Myeloid cell, Bile duct, Cholangiocarcinoma
Cell Ontology: CL:0000763
Papers: Immune cell atlas of cholangiocarcinomas reveals distinct tumor microenvironments and associated prognoses. Journal of hematology & oncology 2022 (PMID 35346322)
